PRKCD
Homo sapiens, miEAA, NPInter mature

microRNAs (20):
- hsa-miR-491-3p
- hsa-miR-195-3p
- hsa-miR-3130-3p
- hsa-miR-16-1-3p
- hsa-miR-424-3p
- hsa-miR-376a-3p
- hsa-miR-298
- hsa-miR-548q
- hsa-miR-922
- hsa-miR-15b-3p
- hsa-miR-15a-3p
- hsa-miR-3150a-3p
- hsa-miR-615-3p
- hsa-miR-376b-3p
- hsa-miR-939-5p
- hsa-miR-26a-2-3p
- hsa-miR-1207-3p
- hsa-miR-6838-5p
- hsa-miR-497-3p
- hsa-miR-140-3p
